Relations of Homo sapiens OSBP2 in MSigDB transcription factor motif sets, through Pathway Commons

OSBP2 has its expression controlled by EGR1; EGR2; EGR3; SOX9; SP1.